Disease: cleft soft palate
Species: Rattus norvegicus
Database: Alliance of Genome Resources disease annotations
Description: A cleft palate that is characterized as a fissure type embryopathy that affects in varying degrees the soft palate.
Identifier: DOID:0110214
Synonyms: cleft velum; cleft velum palatinum
Parent terms: is a cleft palate
Evidence codes: IEA electronic annotation

Associated genes (1):
- Tgfbr2 (transforming growth factor, beta receptor 2): implicated via orthology, IEA based on Tgfbr2 (Mmu)
